Organism: Homo sapiens
Source: Gene Ontology annotations
Aspect: biological process
Evidence codes: IBA biological aspect of ancestor; IDA direct assay; IMP mutant phenotype; ISS sequence or structural similarity; NAS non-traceable author statement; TAS traceable author statement

Genes annotated directly (11):
- ATP5F1C (ATP synthase F1 subunit gamma): involved in, NAS PMID:8227057
- PRKAG2 (protein kinase AMP-activated non-catalytic subunit gamma 2): involved in, TAS PMID:11371514
- ALDOA (aldolase, fructose-bisphosphate A): involved in, IMP PMID:14615364
- ATP5F1A (ATP synthase F1 subunit alpha): involved in, NAS PMID:1830491; IMP (occurs in endothelial cell of umbilical vein; has input TMSB4X; regulates blood vessel endothelial cell migration) PMID:21106936
- LDHC (lactate dehydrogenase C): acts upstream of or within, ISS
- NUDT2 (nudix hydrolase 2): involved in, IBA
- SLC25A13 (solute carrier family 25 member 13): involved in, IDA PMID:12851387
- ATP5F1B (ATP synthase F1 subunit beta): involved in, IMP PMID:17510399; IMP (occurs in endothelial cell of umbilical vein; has input TMSB4X; regulates blood vessel endothelial cell migration) PMID:21106936
- ATP5PO (ATP synthase peripheral stalk subunit OSCP): involved in, NAS PMID:17851741
- COX11 (cytochrome c oxidase copper chaperone COX11): involved in, IMP PMID:36030551
- TGFB1 (transforming growth factor beta 1): involved in, IDA PMID:10513816

Further genes annotated to more specific terms (69):
- ATP5F1D (ATP synthase F1 subunit delta)
- ATP5F1E (ATP synthase F1 subunit epsilon)
- ATP5F1EP2 (ATP synthase F1 subunit epsilon pseudogene 2)
- ATP5MC1 (ATP synthase membrane subunit c locus 1)
- ATP5MC2 (ATP synthase membrane subunit c locus 2)
- ATP5MC3 (ATP synthase membrane subunit c locus 3)
- ATP5ME (ATP synthase membrane subunit e)
- ATP5MF (ATP synthase membrane subunit f)
- ATP5MG (ATP synthase membrane subunit g)
- ATP5MGL (ATP synthase membrane subunit g like)
- ATP5MJ (ATP synthase membrane subunit j)
- ATP5MK (ATP synthase membrane subunit k)
- ATP5PB (ATP synthase peripheral stalk-membrane subunit b)
- ATP5PD (ATP synthase peripheral stalk subunit d)
- ATP5PF (ATP synthase peripheral stalk subunit F6)
- ATP6V0C (ATPase H+ transporting V0 subunit c)
- MIMS2 (mitochondrial inner membrane structural 2)
- MT-ATP6 (mitochondrially encoded ATP synthase 6)
- MT-ATP8 (mitochondrially encoded ATP synthase 8)
- MT-ND1 (mitochondrially encoded NADH dehydrogenase 1)
- MT-ND2 (mitochondrially encoded NADH dehydrogenase 2)
- MT-ND3 (mitochondrially encoded NADH dehydrogenase 3)
- MT-ND4 (mitochondrially encoded NADH dehydrogenase 4)
- MT-ND4L (mitochondrially encoded NADH 4L dehydrogenase)
- MT-ND5 (mitochondrially encoded NADH dehydrogenase 5)
- MT-ND6 (mitochondrially encoded NADH dehydrogenase 6)
- NDUFA1 (NADH:ubiquinone oxidoreductase subunit A1)
- NDUFA10 (NADH:ubiquinone oxidoreductase subunit A10)
- NDUFA11 (NADH:ubiquinone oxidoreductase subunit A11)
- NDUFA12 (NADH:ubiquinone oxidoreductase subunit A12)
- NDUFA13 (NADH:ubiquinone oxidoreductase subunit A13)
- NDUFA2 (NADH:ubiquinone oxidoreductase subunit A2)
- NDUFA3 (NADH:ubiquinone oxidoreductase subunit A3)
- NDUFA5 (NADH:ubiquinone oxidoreductase subunit A5)
- NDUFA6 (NADH:ubiquinone oxidoreductase subunit A6)
- NDUFA7 (NADH:ubiquinone oxidoreductase subunit A7)
- NDUFA8 (NADH:ubiquinone oxidoreductase subunit A8)
- NDUFA9 (NADH:ubiquinone oxidoreductase subunit A9)
- NDUFAB1 (NADH:ubiquinone oxidoreductase subunit AB1)
- NDUFB1 (NADH:ubiquinone oxidoreductase subunit B1)
- NDUFB10 (NADH:ubiquinone oxidoreductase subunit B10)
- NDUFB11 (NADH:ubiquinone oxidoreductase subunit B11)
- NDUFB2 (NADH:ubiquinone oxidoreductase subunit B2)
- NDUFB3 (NADH:ubiquinone oxidoreductase subunit B3)
- NDUFB4 (NADH:ubiquinone oxidoreductase subunit B4)
- NDUFB5 (NADH:ubiquinone oxidoreductase subunit B5)
- NDUFB6 (NADH:ubiquinone oxidoreductase subunit B6)
- NDUFB7 (NADH:ubiquinone oxidoreductase subunit B7)
- NDUFB8 (NADH:ubiquinone oxidoreductase subunit B8)
- NDUFB9 (NADH:ubiquinone oxidoreductase subunit B9)
- NDUFC1 (NADH:ubiquinone oxidoreductase subunit C1)
- NDUFC2 (NADH:ubiquinone oxidoreductase subunit C2)
- NDUFS1 (NADH:ubiquinone oxidoreductase core subunit S1)
- NDUFS2 (NADH:ubiquinone oxidoreductase core subunit S2)
- NDUFS3 (NADH:ubiquinone oxidoreductase core subunit S3)
- NDUFS4 (NADH:ubiquinone oxidoreductase subunit S4)
- NDUFS5 (NADH:ubiquinone oxidoreductase subunit S5)
- NDUFS6 (NADH:ubiquinone oxidoreductase subunit S6)
- NDUFS7 (NADH:ubiquinone oxidoreductase core subunit S7)
- NDUFS8 (NADH:ubiquinone oxidoreductase core subunit S8)
- NDUFV1 (NADH:ubiquinone oxidoreductase core subunit V1)
- NDUFV2 (NADH:ubiquinone oxidoreductase core subunit V2)
- NDUFV3 (NADH:ubiquinone oxidoreductase subunit V3)
- SDHA (succinate dehydrogenase complex flavoprotein subunit A)
- SDHB (succinate dehydrogenase complex iron sulfur subunit B)
- SDHC (succinate dehydrogenase complex subunit C)
- SDHD (succinate dehydrogenase complex subunit D)
- STOML2 (stomatin like 2)
- VPS9D1 (VPS9 domain containing 1)

GO term: ATP biosynthetic process
The chemical reactions and pathways resulting in the formation of ATP, adenosine 5'-triphosphate, a universally important coenzyme and enzyme regulator.
Identifier: GO:0006754
Synonyms: ATP anabolism; ATP biosynthesis; ATP formation; ATP synthesis
Parent terms: is a nucleoside triphosphate biosynthetic process; is a purine ribonucleotide biosynthetic process; is a purine ribonucleoside triphosphate biosynthetic process; is a ATP metabolic process
Child terms with annotated genes: proton motive force-driven ATP synthesis (73)
